Organism: Sus scrofa
Source: Gene Ontology annotations
Aspect: biological process
Evidence codes: IBA biological aspect of ancestor; IEA electronic annotation

Genes annotated directly (1):
- SHFL (shiftless antiviral inhibitor of ribosomal frameshifting): involved in, IBA; IEA

GO term: viral translational frameshifting
A process which occurs during viral translation, which involves a translational recoding mechanism called programmed ribosomal frameshifting. This causes the ribosome to alter its reading of the mRNA to an a different open reading frame to produce alternate viral proteins.
Identifier: GO:0075523
Synonyms: ribosomal frameshifting involved in viral translation
Parent terms: is a viral process; part of viral translation
